# BL8445 (MAP2K1)

Organism: Homo sapiens
Source: Harmonizome dataset NURSA Protein Complexes
Set type: protein complex
Association: protein-protein complex associations by identification of protein in complex recovered using IP-MS
Measurement: protein complex by immuno-precipitation followed by mass spectrometry

Genes (20):
- ACTBL2 (actin beta like 2)
- ACTG1 (actin gamma 1)
- ACTG2 (actin gamma 2, smooth muscle)
- FHL3 (four and a half LIM domains 3)
- HSPA1B (heat shock protein family A (Hsp70) member 1B)
- HSPA6 (heat shock protein family A (Hsp70) member 6)
- HSPA8 (heat shock protein family A (Hsp70) member 8)
- HSPB1 (heat shock protein family B (small) member 1)
- JAKMIP3 (Janus kinase and microtubule interacting protein 3)
- MAP2K1 (mitogen-activated protein kinase kinase 1)
- MAP2K2 (mitogen-activated protein kinase kinase 2)
- PCMTD1 (protein-L-isoaspartate (D-aspartate) O-methyltransferase domain containing 1)
- RAB33B (RAB33B, member RAS oncogene family)
- RARS1 (arginyl-tRNA synthetase 1)
- TUBB (tubulin beta class I)
- TUBB2A (tubulin beta 2A class IIa)
- TUBB4B (tubulin beta 4B class IVb)
- TUBB6 (tubulin beta 6 class V)
- UBQLN4 (ubiquilin 4)
- VWA8 (von Willebrand factor A domain containing 8)
